Panel: Mendeliome (part 1 of 24)
Species: Homo sapiens
Database: PanelApp Australia gene panels (green: diagnostic grade; amber: borderline; red: low evidence)
Description: This panel was developed and is maintained by VCGS, and contains genes currently associated with Mendelian gene disorders. This excludes genes listed in the Incidentalome. It is a consensus panel used by RMH.

Genes on the panel (6016):
- KIF2A: green, (monoallelic; Cortical dysplasia, complex, with other brain malformations 3, MIM# 615411) PMID:23603762 PMID:27896282
- ZFHX4: green, (monoallelic; neurodevelopmental disorder, ZFHX4-related (MONDO:0700092)) PMID:33057194 PMID:24038936
- NPHP3: green, (biallelic; Meckel syndrome 7, MIM# 267010; Nephronophthisis 3, MIM# 604387)
- SCAF4: green, (monoallelic; Fliedner-Zweier syndrome, MIM#620511) PMID:32730804
- GFAP: green, (monoallelic; Alexander disease, MIM#	203450) PMID:11138011 PMID:12034785
- OPCML: red, (unknown; Ovarian cancer, somatic, MIM#167000)
- FERMT1: green, (biallelic; Kindler syndrome, MIM# 173650) PMID:12789646
- ANGPTL3: green, (biallelic; Hypobetalipoproteinemia, familial, 2 MIM#605019) PMID:23150577 PMID:20942659
- PIGH: green, (biallelic; Glycosylphosphatidylinositol biosynthesis defect 17, MIM# 618010) PMID:29573052 PMID:29603516
- AP3D1: green, (biallelic; Hermansky-Pudlak syndrome 10, MIM#	617050; Oculocutaneous albinism) PMID:26744459 PMID:9697856
- NIT1 (nitrilase 1): green, (biallelic; Brain small vessel disease 4, MIM# 621313) PMID:38430071
- POMGNT2: green, (biallelic; Myopathy caused by variation in POMGNT2 MONDO:0700069) PMID:34301702 PMID:27066570
- ALAS2: green, (x-linked; Anaemia, sideroblastic, 1, MIM# 300751; Protoporphyria, erythropoietic, X-linked, MIM# 300752) PMID:10029606 PMID:7949148
- AIMP2: red, (biallelic; Leukodystrophy, hypomyelinating, 17	618006) PMID:29215095
- GNB2: green, (monoallelic; Neurodevelopmental disorder with hypotonia and dysmorphic facies	619503) PMID:31698099 PMID:33971351
- AP1B1: green, (biallelic; Ichthyosiform erythroderma, corneal involvement, and hearing loss MONDO:0009440)
- CRH: red, (monoallelic; Epilepsy, MONDO:0005027)
- PRDM15: green, (biallelic; Galloway-Mowat syndrome MONDO:0009627, PRDM15-related) PMID:31950080
- CCDC78: amber, (monoallelic; Centronuclear myopathy 4, MIM#614807) PMID:22818856
- QARS1: green, (biallelic; Microcephaly, progressive, seizures, and cerebral and cerebellar atrophy, MIM# 615760) PMID:28620870 PMID:25471517
- RHOXF1: amber, (x-linked; Spermatogenic failure, MONDO:0004983, RHOXF1-related)
- PJA1: amber, (x-linked; X-linked complex neurodevelopmental disorder, PJA1-related, MONDO:0100148) PMID:32530565
- PSMB4: amber, (other; Proteasome-associated autoinflammatory syndrome 3 and digenic forms, MIM# 617591) PMID:26524591
- MCMDC2: green, (biallelic; Azoospermia, MONDO:0100459, MCMDC2-related) PMID:40897906 PMID:35172124
- ADAMTS1: red, (biallelic; Nonsyndromic genetic hearing loss MONDO:0019497, ADAMTS1-related) PMID:34135477
- CCDC32: green, (biallelic; Cardiofacioneurodevelopmental syndrome (CFNDS), MIM#619123; Craniofacial, cardiac, laterality and neurodevelopmental anomalies) PMID:32307552
- OCLN: green, (biallelic; Pseudo-TORCH syndrome 1, MIM#251290) PMID:20727516 PMID:32240828
- SUPT7L: red, (biallelic; Fischer-Zirnsak progeroid syndrome, MIM# 621130)
- RAD50: green, (biallelic; Nijmegen breakage syndrome-like disorder, MIM# 613078; MONDO:0013118) PMID:33378670 PMID:19409520
- KIF24: green, (biallelic; Skeletal dysplasia MONDO:0018230, KIF24 related) PMID:35748595
- NDUFB11: green, (x-linked; Linear skin defects with multiple congenital anomalies 3, XLD (MIM#300952); MONDO:0010494) PMID:28050600 PMID:27488349
- ATL1: green, (both monoallelic and biallelic; Neuropathy, hereditary sensory, type ID , MIM#613708; MONDO:0013381) PMID:21194679 PMID:24604904
- FGL2: amber, (biallelic; Autoinflammatory syndrome, MONDO:0019751, FGL2-related) PMID:36243222
- TLN1: amber, (monoallelic; idiopathic spontaneous coronary artery dissection MONDO:0007385; thrombocytopenia, MONDO:0002049, TLN1-related) PMID:30888838 PMID:35861643
- ARX: green, (x-linked; Epileptic encephalopathy, early infantile, 1 MIM#308350; Hydranencephaly with abnormal genitalia MIM#300215) PMID:14722918 PMID:19738637
- LIG1: green, (biallelic; Immunodeficiency 96, MIM# 619774; Lymphopaenia) PMID:30395541
- EED: green, (monoallelic; Cohen-Gibson syndrome, MIM# 617561) PMID:25787343 PMID:27193220
- MYO18B: green, (biallelic; Klippel-Feil syndrome 4, autosomal recessive, with myopathy and facial dysmorphism, MIM# 616549) PMID:25748484 PMID:27858739
- ARID1B (AT-rich interaction domain 1B): green, (monoallelic; Coffin-Siris syndrome 1 MIM#135900)
- RPS28: green, (monoallelic; Diamond Blackfan anaemia 15 with mandibulofacial dysostosis, MIM# 606164) PMID:24942156 PMID:40135709
- CYP21A2: green, (biallelic; Adrenal hyperplasia, congenital, due to 21-hydroxylase deficiency, 201910; Hyperandrogenism, nonclassic type, due to 21-hydroxylase deficiency, 201910)
- MT-TW (mitochondrially encoded tRNA tryptophan): green, (mitochondrial; Mitochondrial disease (MONDO:0044970), MT-TW-related) PMID:7695240 PMID:9266739
- NAT2: red, (biallelic; [Acetylation, slow] - MIM#243400) PMID:22409928 PMID:33932406
- PDIA2: red, (monoallelic; Bicuspid aortic valve) PMID:20098615
- COQ8B: green, (biallelic; Nephrotic syndrome, type 9 MIM#615573; Retinitis pigmentosa MONDO:0019200) PMID:24270420 PMID:39226897
- LITAF: green, (monoallelic; Charcot-Marie-Tooth disease, type 1C, MIM# 601098; MONDO:0010995) PMID:12525712 PMID:19541485
- CFHR1: green, (both monoallelic and biallelic; {Hemolytic uremic syndrome, atypical, susceptibility to} MIM#235400) PMID:32424742
- PDXK: green, (biallelic; Axonal polyneuropathy; optic atrophy) PMID:32522499 PMID:31187503
- CTNNA3: amber, (monoallelic; Arrhythmogenic right ventricular cardiomyopathy; Arrhythmogenic right ventricular dysplasia, familial, 13 MIM#615616) PMID:23136403 PMID:21254927
- GINS3: green, (biallelic; Meier-Gorlin syndrome 9, MIM# 621512) PMID:35603789
- WFS1: green, (both monoallelic and biallelic (but biallelic mutations cause a more severe disease form); ?Cataract 41; Deafness, autosomal dominant 6/14/38) PMID:25211237 PMID:33693650
- WDR37: green, (monoallelic; Neurooculocardiogenitourinary syndrome, MIM# 618652) PMID:31327508 PMID:31327508
- ATP6V0A1: green, (both monoallelic and biallelic; Developmental and epileptic encephalopathy 104 MIM#619970; Neurodevelopmental disorder with epilepsy and brain atrophy MIM#619971) PMID:30842224 PMID:33057194
- HTR2C: green, (monoallelic; Obesity disorder, MONDO:0011122, HTR2C-related) PMID:36536256
- GUK1: green, (biallelic; Mitochondrial DNA depletion syndrome 21, MIM# 621071) PMID:39230499
- ICAM4: red, (unknown; [Blood group, Landsteiner-Wiener] 111250)
- DYNC1I2: green, (biallelic; Neurodevelopmental disorder with microcephaly and structural brain anomalies	, MIM#618492) PMID:31079899
- SLC4A4: green, (biallelic; Renal tubular acidosis, proximal, with ocular abnormalities, MIM# 604278; Hemiplegic migraine) PMID:10545938 PMID:11274232
- TSPOAP1: green, (biallelic; Dystonia 22, MIM# 620453) PMID:33539324
- RBPJ: green, (monoallelic; Adams-Oliver syndrome 3, MIM# 614814) PMID:22883147 PMID:29924900
- PARP6: green, (monoallelic; Intellectual disability; Epilepsy) PMID:34067418
- CLIC2: red, (x-linked; Mental retardation, X-linked, syndromic 32, 300886) PMID:22814392 PMID:25927380
- MYL11 (myosin light chain 11): amber, (both monoallelic and biallelic; Distal arthrogryposis type 1C (DA1C), MIM#619110) PMID:32707087
- ADAMTS18: green, (biallelic; microcornea-myopic chorioretinal atrophy (MONDO:0014195))
- FLT3: red, (unknown)
- PDE6G (phosphodiesterase 6G): amber, (biallelic; Retinitis pigmentosa 57 - MIM#613582) PMID:20655036
- MRTFA: green, (biallelic; Inborn error of immunity, MONDO:0003778, MKL1-related) PMID:32128589 PMID:26224645
- CHAT: green, (biallelic; Congenital myasthenics syndrome associated with episodic apnea; Myasthenic syndrome, congenital, 6, presynaptic, 254210) PMID:11172068 PMID:12756141
- TPMT: red, (unknown; {Thiopurines, poor metabolism of, 1} 610460)
- POLR3GL: amber, (biallelic; Short stature, oligodontia, dysmorphic facies, and motor delay (SOFM), MIM#619234; endosteal hyperostosis) PMID:31089205 PMID:31695177
- EWSR1: red, (monoallelic; Amyotrophic lateral sclerosis) PMID:29731676 PMID:22454397
- PTPN1: green, (monoallelic; Type 1 interferonopathy of childhood, MONDO:0957408, PTPN1-related) PMID:39986310
- PDSS2: green, (biallelic; Coenzyme Q10 deficiency, primary, 3 MIM#614652) PMID:29032433 PMID:25349199
- PDK3: green, (x-linked; Charcot-Marie-Tooth disease, X-linked dominant, 6 MIM#300905; HMSN) PMID:23297365 PMID:26801680
- GLYCTK: green, (biallelic; D-glyceric aciduria MIM#220120; Disorders of serine, glycine or glycerate metabolism) PMID:20949620 PMID:31837836
- BMPR2: green, (monoallelic; Pulmonary venoocclusive disease 1 MIM#265450; Pulmonary hypertension, familial primary, 1, with or without HHT MIM#178600) PMID:33380512
- PLS3: green, (x-linked; Bone mineral density QTL18, osteoporosis - MIM#300910; Diaphragmatic hernia 5, X-linked, MIM# 306950) PMID:32655496 PMID:25209159
- KALRN: red, (both monoallelic and biallelic; Coronary artery disorder MONDO:0005010, KALRN-related; Intellectual disability (MONDO:0001071), KALRN-related) PMID:17357071 PMID:27421267
- LLGL1: red, (unknown)
- UBE2B: green, (both monoallelic and biallelic; Male infertility, MONDO:0005372) PMID:23378580 PMID:26223869
- HSPB6 (heat shock protein family B (small) member 6): red, (monoallelic; Dilated cardiomyopathy, MONDO:0005021, HSPB6-related) PMID:29157081
- DYSF: green, (biallelic; Miyoshi muscular dystrophy 1 254130; Muscular dystrophy, limb-girdle, autosomal recessive 2 253601) PMID:27602406
- ADA2: green, (both monoallelic and biallelic; Vasculitis, autoinflammation, immunodeficiency, and haematologic defects syndrome, MIM# 615688) PMID:24552284 PMID:24552285
- SEMA3D: red, (monoallelic; Hand and foot malformations; Hirschsprung disease) PMID:34159400
- STING1: green, (both monoallelic and biallelic; STING-associated vasculopathy, infantile-onset, MIM# 615934) PMID:25401470 PMID:25029335
- COQ9: green, (biallelic; Coenzyme Q10 deficiency, primary, 5, MIM#614654) PMID:19375058 PMID:26081641
- GDI1: green, (x-linked; Intellectual developmental disorder, X-linked 41 MIM#300849) PMID:28863211 PMID:22002931
- CPLANE1: green, (biallelic; Joubert syndrome 17, MIM# 614615; Orofaciodigital syndrome VI, MIM# 277170) PMID:22425360 PMID:24178751
- EPHB2: amber, (biallelic; Bleeding disorder, platelet-type, 22, MIM# 618462) PMID:30213874 PMID:25370417
- GATAD1: red, (biallelic; ?Cardiomyopathy, dilated, 2B MIM#614672) PMID:21965549
- TNFRSF13B: green, (other; Immunodeficiency, common variable, 2, MIM# 240500) PMID:17392798 PMID:16007086
- ARPC4: green, (monoallelic; Developmental delay, language impairment, and ocular abnormalities, MIM# 620141) PMID:35047857
- CFHR2: green, (both monoallelic and biallelic; C3 glomerulopathy; C3G) PMID:24334459 PMID:23728178
- DHFR: green, (biallelic; Megaloblastic anaemia due to dihydrofolate reductase deficiency, MIM# 613839) PMID:21310276 PMID:21310277
- CHD1L: red, (monoallelic; CAKUT) PMID:22146311 PMID:24429398
- CBFB: green, (monoallelic; cleidocranial dysplasia (MONDO#0007340), CBFB-related) PMID:36241386
- VPS13B: green, (biallelic; Cohen syndrome, MIM# 216550)
- BHLHE22: green, (both monoallelic and biallelic; Neurodevelopmental disorder, MONDO:0700092, BHLHE22-related) PMID:39502664
- CAMK2G: amber, (monoallelic; Intellectual developmental disorder, autosomal dominant 59	MIM# 618522) PMID:30184290 PMID:23033978
- MT-TI: green, (mitochondrial; Mitochondrial disease (MONDO:0044970), MT-TI-related) PMID:15121771 PMID:21982779
- KRT3: green, (monoallelic; Meesmann corneal dystrophy 2, MIM# 618767) PMID:9171831 PMID:16227835
- QDPR: green, (biallelic; Hyperphenylalaninemia, BH4-deficient, C, MIM# 261630) PMID:11153907
- CLN8: green, (biallelic; Ceroid lipofuscinosis, neuronal, 8, MIM# 600143; Ceroid lipofuscinosis, neuronal, 8, Northern epilepsy variant, MIM# 610003) PMID:10508524 PMID:15024724
- ORC4 (origin recognition complex subunit 4): green, (biallelic; Meier-Gorlin syndrome 2, MIM# 613800) PMID:21358632 PMID:21358631
- IL21R: green, (biallelic; Immunodeficiency 56, MIM# 615207) PMID:33929673
- ATAD2B: amber, (biallelic; neurodevelopmental disorder MONDO:0700092, ATAD2B-related) PMID:39313616
- NRG1: amber, (both monoallelic and biallelic; Hirschsprung disease, susceptibility (MONDO:0100179), NRG1-related; Peripheral neuropathy MONDO:0005244) PMID:22574178 PMID:21706185
- EIF2B3: green, (biallelic; leukoencephalopathy with vanishing white matter MONDO:0011380; ataxia) PMID:11835386 PMID:19158808
- TRPV5: red, (biallelic; TRPV5-related hypercalciuria (MONDO:0009550)) PMID:38528055 PMID:14679186
- NSD1 (nuclear receptor binding SET domain protein 1): green, (monoallelic; Sotos syndrome 1 (MIM#117550), AD) PMID:16010675 PMID:15942875
- MMP9: green, (biallelic; Metaphyseal anadysplasia 2, MIM# 613073) PMID:19615667 PMID:28342220
- CEP164: green, (biallelic; Bardet-Biedl syndrome; Nephronophthisis 15, MIM# 614845) PMID:34132027 PMID:34013113
- BRDT: amber, (biallelic; Spermatogenic failure MONDO:0004983) PMID:32469048 PMID:28199965
- THAP1: green, (both monoallelic and biallelic; Dystonia 6, torsion, 602629; MONDO:0011264) PMID:21793105 PMID:22377579
- B4GALNT1: green, (biallelic; Spastic paraplegia 26, autosomal recessive (MIM #609195)) PMID:23746551 PMID:24103911
- TONSL: green, (biallelic; Spondyloepimetaphyseal dysplasia, sponastrime type OMIM:271510; spondyloepimetaphyseal dysplasia, sponastrime type MONDO:0010068) PMID:30773277 PMID:30773278
- DNAH1: green, (biallelic; Spermatogenic failure 18, MONDO:0054615; Primary ciliary dyskinesia 7, MONDO:0012748)
- ATP5F1D: green, (biallelic; Mitochondrial complex V (ATP synthase) deficiency, MIM# 618120) PMID:29478781
- WHRN: green, (biallelic; Usher syndrome, type 2D, MIM# 611383; Deafness, autosomal recessive 31, MIM# 607084) PMID:17171570 PMID:21738389
- XIAP: green, (x-linked; Lymphoproliferative syndrome, X-linked, 2, MIM# 300635) PMID:22228567 PMID:25943627
- ASAP2: amber, (both monoallelic and biallelic; Neurodevelopmental disorder, MONDO:0700092, ASAP2-related) PMID:40770811 PMID:28191890
- IL17RC (interleukin 17 receptor C): green, (biallelic; Candidiasis, familial, 9, MIM# 616445; MONDO:0014642) PMID:25918342
- CARS2: green, (biallelic; Combined oxidative phosphorylation deficiency 27, MIM# 616672; MONDO:0014728) PMID:25361775 PMID:25787132
- TNPO2: green, (monoallelic; Intellectual developmental disorder with hypotonia, impaired speech, and dysmorphic facies, MIM# 619556)
- FGFR2: green, (monoallelic; Antley-Bixler syndrome without genital anomalies or disordered steroidogenesis,MIM#	207410; Apert syndrome, MIM#	101200) PMID:29848297 PMID:32879300
- ZMYND11: green, (monoallelic; Mental retardation, autosomal dominant 30, MIM# 616083) PMID:32097528 PMID:34216016
- SCGN: amber, (biallelic; ulcerative colitis, MONDO:0005101) PMID:31663849
- PGRMC1: amber, (monoallelic; Premature ovarian failure; Isolated paediatric cataract) PMID:25246111 PMID:18782852
- WDR59: amber, (biallelic; Syndromic disease, MONDO:0002254) PMID:41715954
- ADAMTS13: green, (biallelic; Thrombotic thrombocytopenic purpura, hereditary, MIM# 274150) PMID:11586351 PMID:30312976
- DDHD2: green, (biallelic; Spastic paraplegia 54, autosomal recessive, MIM# 615033) PMID:23486545 PMID:24482476
- GNRHR: green, (biallelic; Hypogonadotropic hypogonadism 7 without anosmia, MIM#146110) PMID:28348023 PMID:9371856
- TCF12: green, (both monoallelic and biallelic; Craniosynostosis 3, MIM# 615314; Hypogonadotropic hypogonadism 26 with or without anosmia, MIM# 619718) PMID:23354436 PMID:32620954
- JPH2: green, (both monoallelic and biallelic; Cardiomyopathy, hypertrophic, MIM#613873; Cardiomyopathy, dilated, 2E, MIM# 619492) PMID:30681346 PMID:17509612
- WNT4: amber, (both monoallelic and biallelic; Mullerian aplasia and hyperandrogenism (MIM#158330); SERKAL syndrome, OMIM #611812) PMID:22503279 PMID:21377155
- SOX4 (SRY-box transcription factor 4): green, (monoallelic; Coffin-Siris syndrome 10; OMIM #618506) PMID:30661772
- IL37: red, (biallelic; Inflammatory bowel disease (infantile ulcerative colitis) 31, MIM# 619398) PMID:33674380
- NOL10 (nucleolar protein 10): red, (biallelic; NOL10-related neurological disorder MONDO:0100545) PMID:41093997
- SQSTM1: green, (biallelic; Neurodegeneration with ataxia, dystonia, and gaze palsy, childhood-onset, MIM# 617145) PMID:27545679
- UNC79: green, (monoallelic; Neurodevelopmental disorder (MONDO:0700092), UNC79-related)
- AMACR (alpha-methylacyl-CoA racemase): green, (biallelic; Bile acid synthesis defect, congenital, 4, MIM# 214950; Alpha-methylacyl-CoA racemase deficiency, MIM# 614307) PMID:31951345 PMID:24735479
- CD27: green, (biallelic; Lymphoproliferative syndrome 2; CD27-deficiency MIM# 615122) PMID:22197273 PMID:22801960
- MYD88: green, (biallelic; Immunodeficiency 68, MIM# 612260) PMID:18669862 PMID:20538326
- CD46: green, (both monoallelic and biallelic (but biallelic mutations cause a more severe disease form); {Hemolytic uremic syndrome, atypical, susceptibility to, 2} MIM#612922) PMID:20301541 PMID:26054645
- TMEFF1: green, (biallelic; Hereditary susceptibility to infections, MONDO:0015979, TMEFF1-related; HSV encephalitis) PMID:39048830
- LTA (lymphotoxin alpha): red, (other; Myocardial infarction, susceptibility to, MIM# 608446)
- IFT43 (intraflagellar transport 43): green, (biallelic; Short-rib thoracic dysplasia 18 with polydactyly, MIM# 617866; Retinitis pigmentosa 81 , MIM#617871) PMID:28400947 PMID:28973684
- EIF4A2: green, (both monoallelic and biallelic (but biallelic mutations cause a more severe disease form); Neurodevelopmental disorder with hypotonia and speech delay, with or without seizures, MIM# 	620455)
- CAVIN1: green, (biallelic; Lipodystrophy, congenital generalized, type 4, MIM# 613327; MONDO:0013225) PMID:19726876 PMID:20300641
- PDE3A: green, (monoallelic; Hypertension and brachydactyly syndrome - MIM#112410)
- KIAA0319: red, (unknown; {Dyslexia, susceptibility to, 2}, MIM#600202)
- HBS1L (HBS1 like translational GTPase): amber, (biallelic; Retinal disorder MONDO:0005283) PMID:38966981 PMID:24288412
- NDRG1: green, (biallelic; Charcot Marie Tooth disease, type 4D, 601455; MONDO:0011085) PMID:10831399 PMID:24136616
- GFRA1: green, (biallelic; Renal hypodysplasia/aplasia 4, MIM# 619887) PMID:33020172 PMID:34737117
- CAP2: green, (biallelic; Cardiomyopathy, dilated, 2I (MIM#620462)) PMID:30518548 PMID:33083013
- AMN: green, (biallelic; Imerslund-Grasbeck syndrome 2, MIM# 618882) PMID:12590260 PMID:15024727
- H4C3 (H4 clustered histone 3): green, (monoallelic; Tessadori-van Haaften neurodevelopmental syndrome 1 MIM#619758) PMID:28920961 PMID:35202563
- ARID3A: amber, (monoallelic; Congenital anomaly of kidney and urinary tract, MONDO:0019719, ARID3A-related; Cornelia de Lange syndrome - MONDO:0016033) PMID:40677927 PMID:40774958
- LYN: green, (monoallelic; Autoinflammatory disease, systemic, with vasculitis, MIM# 620376) PMID:36932076 PMID:36122175
- TICAM1 (TIR domain containing adaptor molecule 1): green, (both monoallelic and biallelic; {Encephalopathy, acute, infection-induced (herpes-specific), susceptibility to, 6}, MIM# 614850) PMID:22105173 PMID:26513235
- MCAT: amber, (biallelic; Optic atrophy 15, MIM# 620583) PMID:31915829 PMID:33918393
- CARS1: green, (biallelic; Microcephaly, developmental delay, and brittle hair syndrome, MIM# 618891) PMID:41121266 PMID:39963003
- IRF8: green, (both monoallelic and biallelic; Immunodeficiency 32A, mycobacteriosis, autosomal dominant, MIM# 614893; Immunodeficiency 32B, monocyte and dendritic cell deficiency, autosomal recessive, MIM# ) PMID:21524210 PMID:27893462
- CIDEC: red, (biallelic; Lipodystrophy, familial partial, type 5, MIM# 615238) PMID:20049731
- JAG1 (jagged canonical Notch ligand 1): green, (monoallelic; Alagille syndrome due to a JAG1 point mutation MONDO:0016862; Charcot-Marie-Tooth disease, axonal, type 2HH MIM#619574) PMID:32065591 PMID:25707699
- WNT7A (Wnt family member 7A): green, (biallelic; Fuhrmann syndrome, MIM# 228930; Ulna and fibula, absence of, with severe limb deficiency, MIM# 276820) PMID:21344627 PMID:20949531
- NUBP2: amber, (biallelic; Neurodevelopmental disorder, MONDO:0700092) PMID:39867373
- AP4M1: green, (biallelic; Spastic paraplegia 50, autosomal recessive, MIM# 612936) PMID:19559397 PMID:21937992
- BSND (barttin CLCNK type accessory subunit beta): green, (biallelic; Bartter syndrome, type 4a, MIM#602522) PMID:11687798 PMID:12574213
- H4C4: amber, (monoallelic; Neurodevelopmental disorder, HIST1H4D-related MONDO:0700092) PMID:35202563
- C2 (complement C2): green, (biallelic; C2 deficiency MIM#217000) PMID:16026838 PMID:8621452
- SGMS2: green, (monoallelic; Calvarial doughnut lesions with bone fragility with or without spondylometaphyseal dysplasia MIM#126550) PMID:30779713 PMID:32028018
- LACC1: green, (biallelic; Juvenile arthritis MIM#618795) PMID:25220867 PMID:27881174
- VPS13C: green, (biallelic; Early-onset Parkinson disease-23, MIM# 616840) PMID:26942284 PMID:30452786
- GLRX2: red, (unknown)
- WDR19: green, (biallelic; Nephronophthisis 13, MIM# 614377; Senior-Loken syndrome 8, MIM# 616307) PMID:33946315 PMID:33875766
- CFAP61: green, (biallelic; spermatogenic failure MONDO:0004983) PMID:36659204 PMID:34792097
- H4C5: green, (monoallelic; Tessadori-van Haaften neurodevelopmental syndrome 3, MIM# 619950) PMID:35202563
- PRDX3: green, (both monoallelic and biallelic; Cerebellar ataxia MONDO:0000437, PRDX3-related; Corneal dystrophy, punctiform and polychromatic pre-Descemet MIM#619871) PMID:3889951 PMID:31782998
- PET100: green, (biallelic; Mitochondrial complex IV deficiency, nuclear type 12, MIM# 619055) PMID:24462369 PMID:25293719
- TOMM7: green, (biallelic; Garg-Mishra progeroid syndrome, MIM# 620601) PMID:36299998 PMID:36282599
- FRRS1L: green, (biallelic; Developmental and epileptic encephalopathy, 37 MONDO:0014859) PMID:27236917 PMID:27239025
- PROM1: green, (both monoallelic and biallelic; PROM1-related dominant retinopathy MONDO:1040053; Cone-rod dystrophy 12, MIM# 612657) PMID:10587575 PMID:17605048
- COA7: green, (biallelic; Spinocerebellar ataxia, autosomal recessive, with axonal neuropathy 3, MIM#618387) PMID:29718187 PMID:27683825
- LRP1: amber, (monoallelic; Developmental dysplasia of the hip 3, MIM# 620690; Keratosis pilaris atrophicans MIM#604093) PMID:26142438 PMID:33776059
- TTC29: green, (biallelic; spermatogenic failure MONDO:0004983) PMID:31735292
- SNORD118: green, (biallelic; Leukoencephalopathy, brain calcifications, and cysts, MIM#614561) PMID:27571260
- JKAMP: green, (biallelic; Neurodevelopmental disorder with seizures and impaired intellectual and language development, MIM#	621533) PMID:41643666
- PKHD1: green, (both monoallelic and biallelic; Polycystic kidney disease 4, with or without hepatic disease, MIM# 263200; Nephrocalcinosis, MONDO:0001567, PKHD1-related) PMID:28375157 PMID:21945273
- HSD3B7: green, (biallelic; Bile acid synthesis defect, congenital, 1 MIM#607765; Disorders of bile acid biosynthesis) PMID:11067870 PMID:27604308
- CASQ1: green, (monoallelic; Myopathy, vacuolar, with CASQ1 aggregates MIM#616231) PMID:26136523 PMID:30258016
- SLC6A3: green, (biallelic; Parkinsonism-dystonia, infantile, 1, MIM# 613135) PMID:21112253
- KCNC1: green, (monoallelic; Epilepsy, progressive myoclonic 7 (MIM#616187); Intellectual disability) PMID:25401298 PMID:28145425
- PEPD: green, (biallelic; Prolidase deficiency MIM#170100; disorders of peptide metabolism) PMID:27604308 PMID:2365824
- SRP72 (signal recognition particle 72): amber, (monoallelic; Bone marrow failure syndrome 1, MIM# 614675) PMID:22541560 PMID:31254415
- ARHGEF15: green, (monoallelic; Brain small vessel disease 5 with osteoporosis, MIM# 621331) PMID:36929019
- MIR204: green, (monoallelic; Retinal dystrophy and iris coloboma with or without cataract (MIM#616722)) PMID:26056285 PMID:37321975
- IDH3A: green, (biallelic; Retinitis pigmentosa 90, MIM#619007) PMID:31012789 PMID:30478029
- BTNL2: red, (monoallelic; {Sarcoidosis, susceptibility to, 2} 612387)
- GTPBP1: green, (biallelic; Neurodevelopmental disorder with characteristic facial and ectodermal features and tetraparesis 1, MIM# 620888) PMID:38118446
- PHIP: green, (monoallelic; Chung-Jansen syndrome, MIM# 617991) PMID:23033978 PMID:27900362
- LSM1: green, (biallelic; FICUS syndrome, MIM# 621193) PMID:31010896 PMID:36100156
- COL6A2: green, (both monoallelic and biallelic (but biallelic mutations cause a more severe disease form); Bethlem myopathy 1 MIM#158810; Ullrich congenital muscular dystrophy 1 MIM#254090) PMID:20301676
- FUCA1: green, (biallelic; Fucosidosis, MIM# 230000; MONDO:0009254) PMID:10094192
- CPAMD8: green, (biallelic; Anterior segment dysgenesis 8, MIM# 617319) PMID:32274568
- MFAP5: amber, (monoallelic; Aortic aneurysm, familial thoracic MIM# 616166; MONDO:0014514) PMID:25434006 PMID:30763214
- CIAO1: green, (biallelic; Multiple mitochondrial dysfunctions syndrome 10, MIM#620960) PMID:38411040 PMID:38196629
- DHX30: green, (monoallelic; Neurodevelopmental disorder with severe motor impairment and absent language, 617804) PMID:29100085
- SDHA: green, (both monoallelic and biallelic; Mitochondrial complex II deficiency, nuclear type 1, MIM# 252011; Cardiomyopathy, dilated, 1GG, MIM# 613642) PMID:10976639 PMID:27683074
- DMXL2: green, (biallelic; Epileptic encephalopathy, early infantile, 81, MIM#	618663) PMID:31688942 PMID:30237576
- FARSA: green, (biallelic; Rajab interstitial lung disease with brain calcifications 2, MIM#	619013) PMID:31355908
- PLCG1: green, (monoallelic; Immune dysregulation, autoimmunity, and autoinflammation, MIM# 620514) PMID:37422272 PMID:40862571
- GTF2E2: green, (biallelic; Trichothiodystrophy 6, nonphotosensitive, MIM# 616943; MONDO:0014841) PMID:26996949 PMID:37793898
- MRAS: green, (monoallelic; Noonan syndrome 11, MIM#618499) PMID:28289718 PMID:31173466
- ZFR: red, (biallelic; hereditary spastic paraplegia, MONDO:0019064) PMID:24482476
- CTLA4: green, (monoallelic; Autoimmune lymphoproliferative syndrome, type V (MIM#616100), AD)
- ADAMTS9: amber, (biallelic; Nephropathy-related ciliopathy, MONDO:0022409, ADAMTS9-related) PMID:30609407
- THAP11: red, (biallelic; Methylmalonic aciduria, cblC type-like, MIM# 620940; Inborn disorder of cobalamin metabolism and transport, MONDO:0019220, THAP11-related) PMID:28449119
- SPTBN4: green, (biallelic; Neurodevelopmental disorder with hypotonia, neuropathy, and deafness (NEDHND, OMIM #617519)) PMID:33772159
- KLF13: amber, (monoallelic; Congenital heart disease MONDO:0005453 - KLF13-related; Dilated cardiomyopathy - MONDO:0005021, KLF13-related) PMID:33215447 PMID:35369534
- PTPN23: green, (biallelic; Neurodevelopmental disorder and structural brain anomalies with or without seizures and spasticity, MIM# 618890) PMID:31395947 PMID:29899372
- SYT2: green, (both monoallelic and biallelic; Myasthenic syndrome, congenital, 7, presynaptic, MIM# 616040; Myasthenic syndrome, congenital, 7B, presynaptic, autosomal recessive MIM#619461) PMID:25192047 PMID:32776697
- MLYCD: green, (biallelic; Malonyl-CoA decarboxylase deficiency, MIM# 248360) PMID:12955715
- ABCA4: green, (biallelic; Cone-rod dystrophy 3, 604116; Fundus flavimaculatus, 248200) PMID:9054934 PMID:30480703
- CTPS1: green, (biallelic; Immunodeficiency 24, MIM# 615897; Recurrent/chronic bacterial and viral infections (EBV, VZV)) PMID:24870241
- PIGN (phosphatidylinositol glycan anchor biosynthesis class N): green, (biallelic; Multiple congenital anomalies-hypotonia-seizures syndrome 1, MIM# 614080, MONDO:0013563; Fryns syndrome) PMID:21493957 PMID:24253414
- SLC1A1: amber, (biallelic; Dicarboxylic aminoaciduria, MIM# 222730) PMID:21123949
- SIPA1L3: amber, (both monoallelic and biallelic; Cataract 45 MIM#616851) PMID:28951961 PMID:27993984
- SWSAP1: red, (biallelic; Primary ovarian insufficiency, MONDO:0005387, SWSAP1-related) PMID:40991243
- GBX1 (gastrulation brain homeobox 1): red, (monoallelic; Neurodevelopmental disorder, MONDO:0700092, GBX1-related) PMID:40519143
- UBA2: green, (monoallelic; ACCES syndrome, MIM# 619959; Split-Hand/Foot Malformation) PMID:31332306 PMID:31587267
- ITPR3: green, (both monoallelic and biallelic; Charcot-Marie-Tooth disease, demyelinating, type 1J, MIM# 620111; Combined immunodeficiency, MONDO:0015131, ITPR3-related) PMID:32949214 PMID:24627108
- MYMK: green, (biallelic; Carey-Fineman-Ziter syndrome; OMIM #254940) PMID:28681861
- B4GALT1: green, (biallelic; Congenital disorder of glycosylation, type Iid, MIM#607091) PMID:11901181 PMID:30653653
- PRKACG: red, (biallelic; Bleeding disorder, platelet-type, 19, MIM# 616176) PMID:25061177 PMID:30819905
- CCR5: green, (monoallelic; {Hepatitis C virus, resistance to} 609532; {HIV infection, susceptibility/resistance to})
- RNF170: green, (both monoallelic and biallelic; Spastic paraplegia 85, autosomal recessive, MIM# 619686; Ataxia, sensory, 1, autosomal dominant, MIM# 608984)
- TIAM1 (TIAM Rac1 associated GEF 1): green, (biallelic; Neurodevelopmental disorder with language delay and seizures, MIM#	619908)
- PRKCI: green, (monoallelic; Van der Woude syndrome MONDO:0019508, PRKCI-related) PMID:40902599
- SLC6A4: red, (monoallelic; Autism spectrum disorder  MONDO:0005258) PMID:31629822
- DEPDC5: green, (both monoallelic and biallelic; Epilepsy, familial focal, with variable foci 1, MIM#604364; Developmental and epileptic encephalopathy 111, MIM#	620504) PMID:31444548 PMID:23542697
- CPSF3: green, (biallelic; Neurodevelopmental disorder with microcephaly, hypotonia, and seizures (NEDMHS), MIM#619876) PMID:35121750
- DNHD1: green, (biallelic; Spermatogenic failure 65, MIM# 619712) PMID:34932939
- FANCI: green, (biallelic; Fanconi anemia, complementation group I, MIM# 609053; MONDO:0012186) PMID:17452773 PMID:38483614
- SOX5: green, (monoallelic; Lamb-Shaffer syndrome, MIM# 616803) PMID:22290657 PMID:23220431
- SHPK: amber, (biallelic; Sedoheptulokinase deficiency MIM#617213) PMID:25647543 PMID:27604308
- KISS1: amber, (biallelic; Hypogonadotropic hypogonadism 13 with or without anosmia, MIM# 614842) PMID:22335740 PMID:25783047
- COLQ: green, (biallelic; Myasthenic syndrome, congenital, 5, MIM# 603034) PMID:9689136 PMID:9758617
- ABCB6: green, (monoallelic; Pseudohyperkalemia, familial, 2, due to red cell leak, MIM# 609153; Microphthalmia, isolated, with coloboma 7, MIM# 614497) PMID:23180570 PMID:22226084
- NPHS2: green, (biallelic; Nephrotic syndrome, type 2 (MIM#600995), AR) PMID:32467597 PMID:30260545
- SCNN1G: green, (both monoallelic and biallelic; Liddle syndrome 2, MIM# 618114; Pseudohypoaldosteronism, type I, MIM# 264350) PMID:22207244 PMID:31655555
- CDIN1: green, (biallelic; Dyserythropoietic anemia, congenital, type Ib, MIM#	615631) PMID:23716552 PMID:32293259
